# glomerular basement membrane development

Organism: Macaca mulatta
Source: Gene Ontology annotations
Aspect: biological process
Evidence codes: IBA biological aspect of ancestor; IEA electronic annotation

The process whose specific outcome is the progression of the glomerular basement membrane over time, from its formation to the mature structure. The glomerular basement membrane is the basal laminal portion of the glomerulus which performs the actual filtration.

Genes annotated directly (1):
- COL4A4 (collagen type IV alpha 4 chain): involved in, IBA; IEA

Genes annotated directly: involved in, IEA (6):
SULF2, WT1, NPHS1, SULF1, MYO1E, COL4A3

Identifier: GO:0032836
Parent terms: is a extracellular matrix organization; is a anatomical structure development; part of glomerulus development
